# pathogenesis

Organism: Homo sapiens
Source: Harmonizome dataset GO Biological Process Annotations 2015
Set type: biological process

The set of specific processes that generate the ability of an organism to cause disease in another. (Gene Ontology, GO_0009405)

Genes (260):
CARM1, SLC26A1, TALDO1, GBE1, OGN, VCAN, PGAM2, EXT1, SDC4, NUP205, SLC2A2, B4GALT3, B3GNT2, B3GAT2, PKM, NUP153, GALNS, SLC37A4, VAMP1, TMEM181, GPC3, CSPG4, HK1, MAP2K7, PYGM,
ST3GAL3, NAGLU, SLC26A2, TREH, CD44, ANTXR2, SEH1L, PHKA2, CHST9, SYT1, CHST12, NUP37, RPE, CHST11, ENO1, HS6ST2, SLC2A4, B3GAT1, CHPF2, GOT2, AAAS, HYAL1, RANBP2, SLC2A5, TKT,
HPSE2, HAS3, B4GALT1, FBP2, GLB1, ST3GAL2, SNAP25, HBEGF, B3GNT7, NUP155, STX1B, CHST1, CHST7, DSEL, SV2A, UGP2, G6PC2, GUSB, TPI1, NUP50, PRPS1, NUP133, SLC25A11, IDUA, NUP93,
HS2ST1, NDST1, CHST6, SLC9A1, TPR, PFKFB1, GCKR, PPP1R3C, GNS, RPS27A, SV2C, ALDOC, UBA52, PRKACB, NUP107, GCK, CHSY1, CHST5, BGN, GPC5, GALK1, G6PC3, NUP85, CSGALNACT2, HK2,
GOT1, POM121, GLCE, SV2B, SLC5A1, NUP35, PFKL, HS6ST1, PCK2, GYG1, NUP54, PHKB, SLC2A1, SLC25A12, ALDOB, PFKM, B4GALT4, MDH1, PFKP, NUP160, LYVE1, PAPSS2, AMY2A, NHLRC1, PFKFB2,
PGLS, G6PC1, MECP2, HAS1, MGAM, HPSE, NUP214, SDC2, GALE, GYS2, PHKG2, OMD, HS3ST2, RPIA, B3GNT1, SLC35D2, NDST2, HYAL2, EXT2, HK3, SLC25A13, SLC2A3, HS3ST1, MDH2, HS3ST3A1,
GYS1, ANTXR1, PYGB, ST3GAL4, BCAN, STAB2, ST3GAL1, B4GALT7, CHSY3, AGRN, NUP42, DSE, PRELP, MAP2K6, KHK, B3GAT3, SLC25A10, GYG2, PGAM1, PRKACG, PGK1, CHST13, UBC, NCAN, HEXA,
CSGALNACT1, CHST2, ALDOA, G6PD, PC, CSPG5, PPP2R5D, VAMP2, GPC6, SLC35B3, SDC3, HS3ST5, NUP58, B3GALT6, NUP62, CHST14, MAP2K1, B3GNT4, FMOD, RAE1, CHST3, PHKA1, UST, ENO3, NUP188,
CHP1, NUP43, LCT, PGM2, SI, GALT, CHPF, UBB, NUP210, HSPG2, GXYLT1, LUM, SYT2, GPC4, GAPDHS, SLC25A1, NUP98, IDS, PAPSS1, HEXB, MAP2K4, CD9, EEF2, PGM1, PCK1,
MAP2K2, HS3ST3B1, AGL, SLC35B2, PFKFB3, HMMR, DCN, FBP1, NUP88, GPI, MAP2K3, B3GNT3, GAPDH, ENO2, B4GALT5, ARSB, SGSH, KERA, HGSNAT, GPC2, ST3GAL6, FURIN, PHKG1, PYGL, B4GALT6,
SDC1, B4GALT2, PGD, PKLR, PRKACA, ABCC5, STX1A, PFKFB4, GPC1, CHST15

Link: http://amigo.geneontology.org/amigo/term/GO:0009405
